Compound: PD229432
Species: Homo sapiens
Database: Probes & Drugs

Targets (7):
- ALDH1A1 (aldehyde dehydrogenase 1 family member A1): biochemical pActivity 4.4
- HTT (huntingtin): biochemical pActivity 4.55
- LMNA (lamin A/C): biochemical pActivity 4.45
- MAPT (microtubule associated protein tau): biochemical pActivity 5.4
- NPSR1 (neuropeptide S receptor 1): biochemical pActivity 5.0
- RAB9A (RAB9A, member RAS oncogene family): biochemical pActivity 5.9
- RORC (RAR related orphan receptor C): biochemical pActivity 4.8
